Organism: Xenopus laevis
Source: Alliance of Genome Resources disease annotations
Evidence codes: IEA electronic annotation

Associated genes (2):
- lrp4.L (LDL receptor related protein 4 L homeolog): implicated via orthology, IEA based on LRP4 (Hsa)
- lrp4.S (LDL receptor related protein 4 S homeolog): implicated via orthology, IEA based on LRP4 (Hsa)

Disease: Cenani-Lenz syndactyly syndrome
A dysostosis characterized by syndactyly, malformation of the forearm and lower limb bones, renal hypoplasia or aplasia and that has material basis in homozygous or compound heterozygous mutation in the LRP4 gene on chromosome 11p11.
Identifier: DOID:0090015
Synonyms: Cenani-Lenz Syndactyly; Cenani syndactylism; CLSS; syndactyly, Cenani-Lenz type; Syndactyly type 7; syndactyly type VII
Parent terms: is a syndactyly; is a dysostosis; is a genetic disease
